# import into cell

Organism: Homo sapiens
Source: miEAA, miRPathDB GO Biological process mature

microRNAs (20):
hsa-miR-1-3p hsa-miR-106a-5p hsa-miR-106b-5p hsa-miR-124-3p hsa-miR-1249-3p hsa-miR-126-3p hsa-miR-133a-3p hsa-miR-135a-5p hsa-miR-146a-5p hsa-miR-155-5p hsa-miR-185-5p hsa-miR-199a-5p hsa-miR-19a-3p hsa-miR-203a-3p hsa-miR-34a-5p hsa-miR-3610 hsa-miR-509-5p hsa-miR-6716-3p hsa-miR-9-5p hsa-miR-93-5p
